Organism: Homo sapiens
Source: ChEA3, ARCHS4 co-expression library
Content: the 300 genes whose expression follows the factor's most closely across public RNA-seq samples

Co-expressed genes (300):
PAGE4, GCM1, XAGE3, XAGE2, INTS6, TFAP2C, ZSCAN12P1, VN1R91P, GSTA3, VSTM5, PARD6B, INSL4, SLC25A51P3, TOR1AIP2, VGLL1, GRAMD2A, PEG3, SMAGP, TOB1, VSIG10, KIAA1217, CSNK1A1, RAP2B, DDIT3, GCNT4,
OCLN, TUFT1, LSM1P1, DNAJC3, MAGEA8, SRSF6, LSM12, EZR, SAT1, CTTN, AEBP2, TLK1, SIAH1, NRK, ACKR2, GRTP1, PER2, TENT5A, CACUL1, OR8Q1P, RAB11FIP1, SLC40A1, RASA1, CHP1, KRT41P,
DOCK5, SLC13A4, BCL10, OR6Q1, SLC22A11, FAM234B, MTND4LP11, HERPUD1, MTND1P4, ADAD1P2, IFRD1, RAB21, OR7E11P, CLEC1A, SKIL, NECTIN4, MORF4L2, VAV3, PDCD4, OR2E1P, ERO1A, COL21A1, PPM1H, RPSAP2, EFNA1,
S1PR2, ANXA3, ERVW-1, SLC20A1, PPP1CB, CCNC, SAR1A, LARP4B, RGPD5, LGALS16, UBE2B, BAG4, TRA2A, WEE1, F5, CGA, ZNG1A, ZNG1E, RASSF6, FNIP1, MUC15, ARID5B, TSPYL1, MIER1, ELOBP2,
ERVFRD-1, HSPB8, TULP2, PRELID3B, ADRB1, PHACTR2, SEC22B, PSMA3, EIF4E, CDK7, KRT8P28, EEF1AKMT3, CDH1, NUDT19, MBNL3, SERPINB9, CYSTM1, ZFX, DSCR4, DACT2, MAPK1IP1L, NCOA3, USF1P1, ISM2, MRM3P2,
SRPRB, RGPD1, USP43, TSC22D2, ANXA5, RETREG1, UBC, SETP11, SELENOK, COX6CP13, PSMB5, TMEM33, SLC16A4, CD55, RPS26P30, PDXDC2P, GRHL1, SLC30A7, EIF4EP1, TMEM41B, SLC39A9, CTSL, CARMIL1, MIDEAS, HSP90AB1,
SLC25A5, OR5BA1P, DUSP10, SRSF3, YWHAZ, MTND1P29, DNAJA1, SGMS2, SCG5, SMIM22, HMGN1P24, CYP19A1, THRAP3, ACSM6, ANXA8, DLX3, SLC19A2, CCNDBP1, LIN7C, GOLT1A, KRT23, ZBTB10, CD46, EIF1AD, EAF1,
RAB25, TVP23B, FICD, OR2W4P, MCOLN3, EIF1, RPS29P24, IAH1, FAM76A, ELAPOR1, SIGLEC6, ELF3, SCGN, LCLAT1, H2AC10P, RPSAP6, GCNA, TES, BRAFP1, PNPO, USP53, TBL1XR1, FTLP14, RNF217, YPEL5,
GNB1, SUGT1P3, ERGIC2, GJA5, XRRA1, ANXA1, INO80D, PRDM2, SLC6A4, CCDC54, PTPN3, SMPDL3A, TMEM150C, RBM47, PSMD12, GOLGB1, GPRC5A, SLC16A12, SAR1B, NDUFS5P1, LIPH, HNRNPK, SLC39A11, CAPZA1, SIX4,
BROX, AP1M2, LRP2, ARF6, BMS1P16, GAN, SKP1, SSR4, MTND3P1, UBE4A, SNX24, SACK1B, ARSG, NFE2L3, CAGE1, MGAT4EP, COX6C, TTR, MTPAP, ESRRG, PRDX3, DNAJC16, MAK16, SIRT1, SYF2P2,
CRB3, GRHL2, ESRP1, UGCG, DNMT3A, SLC7A8, TRIM26, SPINT1, TPD52, PSMD11, WARS2P1, GPR22, RGPD6, TMEM170A, NPAP1, MTA2, DNAJA2, ZIM2, SLC26A2, FBN2, PGM3, NAA15, NR6A1, CYCSP55, EIF2S3,
SDF4, OR2B2, PRPF39, TM4SF1, PPP1R15B, SLX4IP, GNAI2, FAM3B, MAST4, DNTTIP2, PLAC1, EEA1, CFL1, RPL7P41, ELL2, NELFB, HNRNPUL1, ANKRD30B, DCUN1D1, ARHGEF2, SDC4, HSD17B7, TMTC3, ARL1, MRGPRX1

Transcription factor: ZNF165 (zinc finger protein 165)
